GeneRIF Biological Term Annotations
Organism: Homo sapiens
Source: Harmonizome
Statements describing functions of genes distilled from biomedical publications

## egfractivating
Genes: EGFR, PTPN11, CRIPTO

## checkpointactivated
Genes: BUB1, BUB1B

## signalsensor
Genes: MRE11, NBN, RAD50, RPA1

## formulating
Genes: MECP2, VEGFA

## egfrviiistat3
Genes: EGFR, S100A11, STAT3

## arginineserinerich
Genes: CSNK1D, GUSB, H2AX, PPARGC1A, SRPK1

## egfrigf1r
Genes: CDH13, EGFR, IGF1R

## sclerosisreview
Genes: CCL2, CCR2, SOD1, TARDBP

## egfr2
Genes: ERBB2, ESR1, PGR

## mir499a5p
Genes: IFNL3, MIR208B, MIR499A

## tissuedependent
Genes: ADIPOR1, ADIPOR2, APC, FOXE1, HFE, RPGR

## egfrher2
Genes: CDH2, EGFR, ERBB2

## grb1014
Genes: GRB10, GRB14, IGF1R, INSR, SH2B1, SH2B2

## b1223
Genes: RAG1, RUNX1, TRD

## metacyclic
Genes: CD209, FN1, MTOR

## glucosedeprivationlike
Genes: HK2, SRC

## trpv5mediated
Genes: CASR, TRPV5, WNK4

## emilin3
Genes: EMILIN3, TGFB1

## b10
Genes: HBA1, HBB, NGB

## culturepositive
Genes: CD27, LCN2, NOD2, SLC11A1

## egfrmet
Genes: EGFR, MET, TGFA

## egfrptp1b
Genes: EGFR, PTPN1

## formamidopyrimidine
Genes: NEIL2, OGG1

## mir124iaspp
Genes: MIR124-1, PPP1R13L

## egfrinterleukin1
Genes: EGFR, IL1B

## psoriasislike
Genes: IL1R1, MIR21

## egfrsrcargcortactin
Genes: ABL2, CTTN, EGFR, ITGA5, SRC

## factorerythroid
Genes: APP, CAV1, MIR144, NFE2L2

## factorbetastimulated
Genes: HMOX1, TGFB1

## irongenerated
Genes: HMOX1, NFE2L2, NOS3, NQO1

